# GO0002053 positive regulation of mesenchymal cell proliferation

Organism: Mus musculus
Source: miEAA, miRWalk GO mature

microRNAs (41):
mmu-let-7b-5p, mmu-let-7c-5p, mmu-miR-106b-5p, mmu-miR-122-5p, mmu-miR-124-3p, mmu-miR-125b-5p, mmu-miR-128-3p, mmu-miR-136-5p, mmu-miR-145a-5p, mmu-miR-146a-5p, mmu-miR-150-5p, mmu-miR-15a-5p, mmu-miR-16-5p, mmu-miR-17-5p, mmu-miR-181a-5p, mmu-miR-182-5p, mmu-miR-190a-5p, mmu-miR-200a-3p, mmu-miR-203-3p, mmu-miR-20a-5p, mmu-miR-20b-5p, mmu-miR-223-3p, mmu-miR-24-3p, mmu-miR-26a-5p, mmu-miR-30e-5p,
mmu-miR-324-3p, mmu-miR-324-5p, mmu-miR-326-3p, mmu-miR-340-5p, mmu-miR-34a-5p, mmu-miR-34b-5p, mmu-miR-425-5p, mmu-miR-449a-5p, mmu-miR-451a, mmu-miR-466h-5p, mmu-miR-709, mmu-miR-758-3p, mmu-miR-7b-5p, mmu-miR-9-5p, mmu-miR-92a-3p, mmu-miR-93-5p
